Omphalotus olearius: curated Gene Ontology annotations
Source: UniProt-GOA
Evidence codes: EXP inferred from experiment; ISS sequence or structural similarity

ornithine N5-monooxygenase activity (molecular function, GO:0031172)
- omo1 (L-ornithine N(5)-monooxygenase): enables, ISS

serine-type endopeptidase activity (molecular function, GO:0004252)
- ophP (Prolyl oligopeptidase ophP): enables, EXP PMID:33574430; enables, EXP PMID:28715095
